TG(24:1(15Z)/24:0/20:2n6)
Homo sapiens, Harmonizome dataset HMDB Metabolites of Enzymes

Link: http://www.hmdb.ca/metabolites/HMDB52016
Set type: metabolite
Association: protein-metabolite associations by manual literature curation
Measurement: association by literature curation

Genes (34):
- APOA1 (apolipoprotein A1)
- APOA4 (apolipoprotein A4)
- APOA5 (apolipoprotein A5)
- APOB (apolipoprotein B)
- APOC3 (apolipoprotein C3)
- APOE (apolipoprotein E)
- CD36 (CD36 molecule (CD36 blood group))
- CEL (carboxyl ester lipase)
- CES1 (carboxylesterase 1)
- CETP (cholesteryl ester transfer protein)
- CPT1A (carnitine palmitoyltransferase 1A)
- CPT1B (carnitine palmitoyltransferase 1B)
- CPT2 (carnitine palmitoyltransferase 2)
- DGAT1 (diacylglycerol O-acyltransferase 1)
- DGAT2 (diacylglycerol O-acyltransferase 2)
- LIPA (lipase A, lysosomal acid type)
- LIPC (lipase C, hepatic type)
- LIPE (lipase E, hormone sensitive type)
- LIPF (lipase F, gastric type)
- LIPG (lipase G, endothelial type)
- LPL (lipoprotein lipase)
- MGLL (monoglyceride lipase)
- MOGAT1 (monoacylglycerol O-acyltransferase 1)
- MOGAT2 (monoacylglycerol O-acyltransferase 2)
- MOGAT3 (monoacylglycerol O-acyltransferase 3)
- MTTP (microsomal triglyceride transfer protein)
- P4HB (prolyl 4-hydroxylase subunit beta)
- PLB1 (phospholipase B1)
- PNLIP (pancreatic lipase)
- PNLIPRP1 (pancreatic lipase related protein 1)
- PNLIPRP2 (pancreatic lipase related protein 2 (gene/pseudogene))
- PNPLA3 (patatin like domain 3, 1-acylglycerol-3-phosphate O-acyltransferase)
- PNPLA4 (patatin like domain 4, phospholipase and triacylglycerol lipase)
- SLC27A1 (solute carrier family 27 member 1)
